intrinsic apoptotic signaling pathway in response to DNA damage
Nakaseomyces glabratus CBS 138, Gene Ontology annotations

The series of molecular signals in which an intracellular signal is conveyed to trigger the apoptotic death of a cell. The pathway is induced by the detection of DNA damage, and ends when the execution phase of apoptosis is triggered.

Identifier: GO:0008630
Parent terms: is a DNA damage response; is a intrinsic apoptotic signaling pathway
Aspect: biological process
Evidence codes: IMP mutant phenotype

Genes annotated directly (2):
- CKB1 (casein kinase 2 regulatory subunit CKB1): acts upstream of or within, IMP PMID:37891489
- CKB2 (casein kinase 2 regulatory subunit CKB2): acts upstream of or within, IMP PMID:37891489
